# Fam134c

Organism: Mus musculus
Source: miEAA, miRTarBase mature

microRNAs (2):
- mmu-miR-17-5p
- mmu-miR-24-3p
